Organism: Homo sapiens
Source: Enrichr library Rummagene transcription factors
Set type: gene sets mined from supplementary tables of open-access papers
Resource: https://rummagene.com/

Genes (1735):
SBK1, CNPY1, PRKCG, GSG1L, NPNT, LAMC3, PLCXD3, GREM1, CITED1, MCTP1, ABHD12B, SLC25A53, CLDN5, OTP, CELF4, POU2F3, ISM1, TBC1D16, BMPR1B, ITGA11, AVPR1B, SYT6, PODXL, PSD, EBF4,
CDH1, FOXQ1, KCNC1, GLDN, APC2, TPPP, NANOS3, NALF2, GP1BB, SHISAL2A, ACE, NCAM1, TMEM151A, TTLL9, PDZD4, NR0B1, DOC2B, CFAP276, RTN4RL1, TRPC3, RGS9BP, KCNIP1, CAMK2B, EXOC3L2, PLEKHO1,
HCN2, DENND2A, FAM174B, RFX6, QRFP, SRCIN1, KREMEN1, GABRD, FOXH1, PLCH2, TSPAN9, RIPOR2, SST, GLI3, COL9A2, PRTN3, SLC35F1, FAM3B, ACAN, FOXI3, ANO9, ATP8A2, PARM1, EMILIN2, MYOD1,
STAC3, PKIB, NTNG2, SACK1B, CFAP73, GPR158, CCK, BUB3, KREMEN2, LRRC10B, FAM20C, TP53INP1, DACT1, MBNL3, GJB2, CPLX2, FOXA2, CATSPERZ, CYS1, DCDC2, CRIP2, ABCG1, KCNG1, SLC6A3, HOXA11,
MATK, RASSF10, NOTCH1, LINGO3, CHMP6, LRRC26, BAMBI, EFNB3, EPHA8, DOK7, ACHE, DTX1, SCARA3, ZEB2, KCNMB4, GXYLT2, PCSK6, KLK4, FAM181B, PLXDC1, PHF24, XKR7, CACNA1H, ATP6V0A2, MYOCD,
SERTM1, BEGAIN, MAD2L2, JAM2, PYGM, KCNA7, GRID1, SH2B2, FLT3, TENM3, FLT1, GRIN3B, DGKI, IL20RA, SYMPK, TRPC6, SHE, TPBGL, RCOR2, ST3GAL1, PIP5K1B, LRRC43, CRABP1, SLC4A8, EBF3,
ANKRD65, CYP4X1, DMRTA2, LBX1, MLLT6, DPF3, INA, COL9A3, UTS2R, RASD2, CACNB2, FOXE3, RSPO1, ADAMTS7, THRB, ASCL4, PIANP, FOXF1, ESPN, ATOH8, PRKCH, WNT3, IL17D, BCL11A, DOCK1,
SLC30A2, PLXNA4, HPSE2, MSI1, OLIG1, RGS7BP, ITIH5, UNC13A, GDA, HES3, DRGX, PRR5L, DUOX2, SMAD6, KL, ANKRD34B, NCALD, NFKBIE, ADAMTS8, EIF4E3, JPH3, EGFL6, KCNN3, POU3F1, PPP1R13L,
PRSS27, GATA6, HMCN2, GJB6, OR6X1, MAN1A1, DLG3, ACSS1, PAX5, GSPT2, RFLNA, PAX3, LHX2, PDGFRA, PDE4DIP, FAM184B, CTNND2, MARCHF9, ARHGEF4, ECE2, FLRT2, SSTR5, KCNN1, TJP3, ZMYND15,
SEPTIN5, TMEM121B, TRIM36, NFATC2, WNT9B, NHLH2, CELF5, KCNJ9, ROBO3, ZBTB7C, MAFA, GATD3, NREP, DGKZ, URAD, STXBP5L, PTCH1, NPTX2, FGF8, RRAD, BMP7, RAPGEF4, RNF128, CDK5R2, PANK4,
EVX2, PPP1R1A, GALNT3, MMP9, AMER3, MUC17, MEIS3P1, POU4F1, PEX5L, AQP5, CECR2, MROH5, PRR35, CAMK2N2, NPR1, CBX4, IL13, TSPOAP1, COL8A2, C2CD4A, PRUNE2, WTIP, EDARADD, LMTK1, FGF19,
NPW, RAMP2, OPRD1, ZIC5, SPSB4, EBF1, SHD, TAL1, ALOX15, GRIK5, CACNA1A, FAM107B, PLCG2, KRT77, KCNA3, FGFR3, PSD2, AVPR1A, ESRRB, LMF1, KCNH2, TMEM181, SP6, AMER2, GATA5,
SHC3, SYNE1, CDK6, NR2F1, TNFRSF18, PRRT4, RAB11FIP4, SPINT1, CXXC5, KCNS2, HPCA, ATG9B, RTN1, MEIS3, RETREG1, PAX9, NEURL1, NR5A1, GRIN2D, IRX4, CRHBP, EFCC1, GABBR2, CHRND, NOL4,
CNNM1, CXCR4, PDZRN4, RET, SPNS2, HMCN1, OLIG2, CTXND1, PPP1R14C, DLX3, MIXL1, PKDCC, NIPAL4, LRRN4, FSTL4, CFAP65, SEPTIN4, GPC2, GALR2, CHRNA7, SLC43A1, NEUROD6, RPRML, KCNJ2, LGI3,
PRR18, TMEM170B, CYP26B1, WRAP73, MEIS3P2, FMOD, PLXNA2, ANKRD24, CEBPA, INSM1, CAPSL, CLIC5, STUM, PPP1R16B, TBR1, LGR5, NKX1-2, TUBB2B, GPR153, NFIX, JPH1, FGF20, EMX2, HRH3, TMEM102,
GPR27, AIF1L, AXIN2, ASIC4, NEUROD2, KLHL35, ADRA2A, TMEM229B, FOXB2, CYP24A1, ADAM33, GNA14, CATSPERG, SPRR2A, DPYSL5, TINCR, TNFRSF19, ATP2A3, CADM4, GATA4, SLC60A1, MAST1, CDX2, HOXD13, KCNK4,
ATP1A3, WSCD1, APCDD1, EFS, ST14, NPTX1, GRHL2, FXYD7, ARHGAP20, NEUROD1, KCTD1, SELENOV, P3H3, FXYD6P3, KCNK10, IGFBP5, CHRD, CCDC183, FOXB1, CRIP1, SOX21, TMEM200A, FSTL3, NRROS, NID2,
KCNK1, DACT3, FST, SCRT1, C2CD4D, CCDC85A, PCSK5, TMEM74B, STMN3, FAM162B, TTN, SNAP91, YJEFN3, NATD1, DUSP26, SOBP, SCTR, CHRM1, ALKAL2, PCDH1, GJA1, ZBTB16, PRDM6, HTR5A, IL17RD,
BMP2, GDAP1L1, KIFC2, AMZ1, TXNIP, IDUA, TMEM59L, ST8SIA4, KCNJ6, SNAI3, CACNA2D4, ERICH5, NKAIN3, HGF, DRAXIN, RGS19, SDC2, BMP4, WDR86, SEMA5B, ALOX12B, MZF1, ABO, CARNS1, LHX9,
SLC16A8, IGF2BP1, FNDC1, FIBCD1, RIPK4, SLC45A2, CHRNA4, SEMA3F, LINC02210-CRHR1, RNF220, RASL10A, PROX1, EPHB3, SEMA6C, H3C15, MCF2L, ABLIM1, JSRP1, SYT15B, PLCL1, IGF2, PDE4D, SCGB3A1, EFHD1, DAB2IP,
JHY, ZFPM2, LOX, ENTPD2, SMPD3, SCUBE1, LYPD6B, CDC42EP5, ANKRD34C, AMPH, FGF14, EGR3, SH3GL2, STAT5A, KIAA1614, SHH, DCLK1, CD38, SPRR2G, SHISA8, GRIK3, CASKIN1, TMEM229A, ATP6V1C2, HUNK,
TBX1, OTOP3, PRKG1, IGFBP7, SLC12A5, TC2N, SLC6A11, SLC22A23, INSYN1, GMDS, ERC2, SOX18, SCRT2, HTRA3, SUSD4, GFPT2, FZD8, MARVELD3, KIF21B, TBX21, SAMD3, CCKBR, KANK4, ABLIM2, ZFR2,
VWA2, FAM78A, CCDC61, HBQ1, TCHH, SLC44A5, SCUBE3, CLMP, NOTO, PCP4L1, PTGER2, GOLGA7B, LBH, B3GNT4, CCDC40, TMEM74, SYT14, NPTXR, XKR6, SPTBN4, L1CAM, DUOXA2, HOXA13, SPRR2B, NTSR1,
ERBB4, PTGR3, CHCHD7, MMP28, NTN3, ISLR2, LRRC4, NT5C1A, SPON1, KCNQ2, SHANK3, AGXT2, FRMD4B, BMP6, WNT11, MAPK4, SSBP2, TMEM178A, ARX, CD8A, CRHR1, PTPRB, SOWAHB, LHX8, PLAC9,
FXYD6, FEZF2, MS4A15, NPAS3, EPHX3, AP1M2, SCN4B, ZNF503, C1QTNF5, SHANK1, ICOSLG, WNT16, WRAP53, BOC, ASIC3, AHSP, PREX1, IGFBP2, FAM163A, GPR137B, CREB5, SNCB, FOXP1, TMEM150C, SYPL2,
KCNC3, BCL2, CNTN2, SAMD11, GCGR, MYH11, FRMD4A, DUSP4, IRX5, MEX3D, PRRX2, TAC1, RYR3, GPM6B, SEC31B, BHLHE41, NTRK1, VSTM4, MYRIP, TLX3, SUSD5, CDK4, CDKN1C, ID4, PYY3,
CXCL14, ARID3C, GUCY1A1, GRIK4, GDF6, COL25A1, BMP3, DHH, SULT4A1, EVX1, BMI1, GDF7, RTN2, LRP2, TLCD3B, WIF1, COXFA4L2, HS3ST6, CPNE9, TRIM67, CACNA1G, ADAMTS12, SPATC1, GPR12, NKAIN4,
PAQR5, COLEC12, ONECUT3, ATP8A1, DAPK1, SP8, IRX3, ZNF423, ZNF469, C6, CALCR, NKAIN1, IGSF11, SLFN13, SOX2, KDELR1, HTR1F, CACNA2D2, HSD11B2, ANKRD27, THBS4, PLAGL1, KCNH4, KCNK6, GAMT,
ENDOV, CPVL, BACH2, MAN1C1, ARC, TTF1, SLFN11, THPO, FAM20A, METTL24, KCNH3, FAM13C, CFAP77, NUBPL, TMEM151B, ERFE, BHLHE23, SCNN1B, DIRAS1, HECW1, CCDC78, TRIM71, DMRT3, SLIT3, CRYBA2,
ADRA1A, P2RX2, COL5A3, NKX2-5, HIVEP3, SYK, ONECUT2, BTNL9, VSTM2A, MYT1, RASGRF2, DNAH10, ALK, WNT1, ZNF608, MRGPRG, IGDCC3, TSLP, ADCYAP1R1, KCNJ4, KCNT1, SLC8A2, ADAMTS10, ADAM23, SYT13,
POMC, N4BP3, IQUB, SHC2, CABP1, SPOCK2, MDGA2, LIN28A, INSRR, MSX1, RFX4, PAX7, SIM2, CDYL2, MUC3A, CYP2E1, SLC10A4, LPL, RXRB, NEUROG1, CDC37, TMEM121, RNF39, DEGS2, BCAT1,
FNDC5, SNAPC2, PGR, SCARF2, TTYH1, HES2, GRM8, HCN4, CYP26C1, ARHGEF40, DTX4, ABHD16B, WNT5A, ESX1, B3GAT2, HTRA4, CACNA1E, PLD4, SOHLH1, ATCAY, TNXA, FRMPD1, KCNB1, SHISA7, PPARGC1A,
GLIS1, PGGHG, HOXD11, MPPED1, PLPP4, BEND4, HOXB8, SAMD14, RARB, PRSS56, YPEL4, LAMB1, NEUROD4, NRN1, GAL3ST4, OLIG3, LRRC4B, NOL4L, BAALC, CNTFR, ANK1, C1QTNF2, ALKAL1, ZBTB7A, ARHGEF1,
GALR3, ABR, GADD45G, IRF8, CFAP74, CR2, SERPINE2, SOWAHA, SCNN1G, MACF1, EFNA2, NRG1, ESRRG, FGFR2, HHIPL1, NOTUM, FGF12, DLGAP3, MAPRE2, PDZD2, KCNQ1, CMPK2, CRB2, YBEY, MTUS1,
IGFBP3, LMX1B, TNFRSF1B, CADPS, SLC1A3, CABP7, ULBP2, SOX7, SRD5A2, SLC30A10, EFNA3, EGFLAM, CILP2, TLL1, FGF18, CFAP46, CUX2, PTK7, EPOP, EMX1, MAGI2, HMX3, KLRG2, RPL38, L3MBTL4,
LRP3, DYSF, CXCL16, NKX2-3, SULF2, RAMP1, SCN3B, PRDM16, TLX2, GSX2, RNF180, SERTAD4, ZDHHC11, NCKAP5, AFF3, MCC, FOXI2, HR, TP73, PLXND1, TMEM178B, FOXJ1, NPFFR1, SGPP2, RING1,
PTPRM, CD40, SORCS2, SLC35D3, PITX2, MAST4, ADAP2, ALX3, ULBP3, ACOXL, KCNJ5, TCF4, CDH22, SNTB1, CBFA2T3, GRM1, FXYD1, ACVR1C, FBRSL1, OTOP2, NPAS2, RAB39A, FGF3, GLP1R, TRABD2B,
QRFPR, CNIH3, ATRNL1, TMOD1, DLL1, JAKMIP1, CARMIL2, HYDIN, CPZ, TBC1D1, SLC1A6, FOXA3, VSX1, KCNK16, KCNK12, GALNT14, DBX2, TAC4, PHF21B, BARHL1, WIPF3, LIPG, SYT15, NDUFS7, FRAT1,
NDRG4, PYCARD, GUCY1A2, CNR1, BARX1, TRPM2, HNF4G, HAPLN2, GCKR, NRIP3, MECOM, ACADL, SV2B, USH1G, CRHR2, TRIB2, EGR2, TMEFF2, SYT7, NMNAT2, ACSL6, NGFR, HMGA2, ARHGAP9, S1PR1,
CHRNA3, MPP2, CAMK4, BAIAP3, VWA5B2, EMILIN3, CLDN10, KIT, LIMS2, PRKD1, GRID2, DLL4, PHACTR1, RAX, SLC15A1, RCAN2, HIF3A, FCRL3, GAS1, FEV, ADCYAP1, MLXIPL, BNC1, HELT, PMP22,
WNT7A, ADAP1, EGR4, ZNF853, ATP12A, LRRC56, SPRR2D, KLK10, GPX7, CD1D, ADAMTS19, SYNDIG1L, NTN4, PLEKHA2, GNAL, SLC32A1, NSG1, SARM1, DSP, SEMA6A, LRRC71, ULBP1, NHSL2, SLC26A5, WNT6,
SDK2, LAD1, COL15A1, ELOVL7, OR4D1, ANK3, MGAT3, RELN, SH3PXD2A, RBFOX3, HOXC8, EPHB6, PROKR2, HDAC9, DNER, RAB37, MLPH, COL27A1, IGLON5, C1QTNF4, SV2C, ADM, DUSP8, TENM2, HCK,
ZIC2, POP5, DOCK8, SYT2, TMEM98, NRP2, SEZ6L, POU4F3, MTUS2, XKR5, VGF, OVCH2, FGF11, CYP4F22, GSX1, RASGEF1B, GLB1L3, TMEM130, FEZ1, ADGRL1, OGDHL, NDNF, TOX3, TIPE3, CLIC6,
ARHGEF7, BLVRB, HOXD12, SLC6A1, DLX5, SLC30A3, BEAN1, GALNT12, PTH2, OVOL1, CHD5, RNF182, ONECUT1, EN2, AARS2, GALNT16, PCDH8, HBA1, B3GAT1, UCP1, EFNB2, RAB3C, KCNQ4, JAKMIP3, GRIN1,
TFCP2L1, SNX31, C1QTNF12, CBX2, SLC8A3, GFY, ALOX5, KLF15, SSTR2, SP9, SLC1A2, ADAMTS9, SOST, SLC16A11, H3C13, SLC16A7, PEBP4, PKNOX2, PTCHD1, PLA2G7, NEFL, LYPD1, NKD2, EIF4E1B, DRD2,
MMP24, HES5, LSP1, INSM2, NXPH4, IKZF3, CLVS1, MAPK8IP2, MYO5B, SRP68, GRM4, TLX1, A4GALT, ZFPM1, CYP27B1, RSRC1, ZDHHC22, CYP26A1, CHRFAM7A, CPLX1, LHX5, MNX1, MYB, TRPM3, ENTREP2,
CACNG2, CFAP90, SFRP5, VCAN, FOXF2, IHH, GBX2, SH2D3C, TRPV4, PPP1R17, CREG2, PELI2, BAHD1, CFAP92, WSCD2, DAB2, CAMKV, C2CD4C, CA4, PEAR1, BCL11B, PTH1R, SMARCD3, SGCZ, NOVA2,
SPTSSB, CPEB3, LTBP4, NPPC, PLEKHG1, SACK1F, ATP2C2, TSPEAR, KISS1R, FOXN4, STMN2, FEZF1, OVOL2, MKX, KLHDC8A, PRMT8, CADM3, LMNTD2, MAP7, ITGB8, PROC, HRK, MAMDC2, RIC3, IKZF1,
SOX17, TRANK1, WNT10B, EPAS1, HTR7, LCN10, SLC7A10, TM6SF1, GATA3, CGNL1, FLT4, MMP25, TLE3, FIGLA, ST8SIA1, TBX2, GALNT6, ARHGDIG, NKX2-2, RGMA, WNT2, BARX2, HMX1, KIAA1217, RDH8,
RCSD1, CXXC4, GDNF, SLC16A12, UNC5A, DNAJC22, MC5R, GADL1, VAX1, LMO1, CCDC39, PKP2, CACNG4, HBA2, KCNQ3, MCOLN2, FAM120B, RORB, GJC3, ADRA1D, ADGRA2, NOTCH3, CHRM4, KCNF1, TESC,
SOX5, DGKG, TMEM179, ZNF831, FLI1, CHAT, ADAMTS14, SHISA3, KCNA2, LGR6, GPR101, PPP1R16A, PDGFA, ARNT2, ATP2B2, CACNA1D, VAV3, DBX1, BSX, ADGRA1, B4GALNT4, HAP1, RAI2, EPO, SIGIRR,
SMIM24, PPFIA3, EYA4, KCNK2, KCNK13, COL4A2, HIC1, CRLF1, GIPC3, HS3ST3B1, SLC25A48, CYB5R2, NIM1K, ESR2, RUNX1T1, SLC47A2, CBX8, APBB1IP, CIITA, MDGA1, MAL2, CCDC185, TTC39A, TRH, SRRM3,
SPRR2F, EXOC7, NKX6-2, KCNB2, RASGRF1, HAGHL, B4GALNT2, MUC5AC, OBSCN, KCNJ10, SBSPON, SMOC1, TTLL11, FAM43A, NLGN1, UST, KIF1A, AAMDC, TET1, NEIL1, PRKG2, PAPPA, RPH3A, EPPK1, NID1,
OPRL1, CLDN7, OLFM2, TLL2, GNAS, VASH1, GJD2, SDK1, SNED1, CHL1, FCRL5, SOX14, TJP1, PBX1, ILDR2, HTR1B, ERG, GFRA2, PDE4A, COL2A1, ITPKA, ZNF521, SLC30A8, FSCN2, PRDM1,
ESRP1, CDHR1, OSR2, PTPRN2, ADRA2C, PHYHIPL, HPGD, MUC3B, NDRG2, IGF2BP3, DLGAP4, C2CD4B, ISOC2, MYO10, ANKRD63, PHACTR3, NR3C2, PTPN5, SLIT1, BSN, ZNF365, MAML3, OTUD7A, NELL2, LMO2,
ASCL2, GGTA1, BICDL2, RORA, CRACDL, PROK2, COL8A1, RBP4, WFDC1, ADAMTS16, SLC7A2, WNT3A, CACNA1C, CCDC3, SLC37A2, CACNA1B, SOX8, YIF1A, GRID2IP, PTP4A3, TMEM171, GPR149, RIMS1, CA7, NTN1,
CEACAM21, ANO2, CDH23, SATB1, KCND3, PAPLN, FOXO6, EPB41L4A, SSBP3, TEKT3, SRPK3, MFRP, ATF3, NEUROG2, IGF1R, PRIMA1, TGFBR3L, FADS6, TSHZ1, FOXL2, TMED3, PPP2R2C, ADGRV1, SLC6A20, VSNL1,
LRP4, NNMT, OTX1, RNF144A, GFI1, MAPK11, NOG, RPS6KA2, NKX3-2, SVEP1, INSYN2A, RASGEF1A, PDE2A, NGEF, LHX6, MMP16, DUSP15, ECEL1, SNCAIP, LELP1, ANKS1B, SLC9A3, GRIN2C, STK3, CAMTA1,
EPHB1, CRMP1, KLF9, ROR2, DTNA, PAX2, VIPR2, UNCX, PAX4, HSPA12A, GNG13, VAX2, KIF26A, NKX1-1, SLC18A3, SND1, EPN3, SKOR1, ZCCHC12, IQSEC2, ADARB2, PTPRU, TNXB, CACNA2D3, NAV2,
FDXR, LYL1, VGLL2, EBF2, SMTNL2, RBM20, AMH, PROKR1, MACROD1, PYY, PLK5, PNMT, FGR, NEUROG3, TNFRSF13C, SPRR2E, ITGB2, CEMIP, CLEC2L, ZNF804B, AK5, HTR6, ZAR1, HS6ST3, AGAP2,
CYP19A1, FMN2, REEP1, MADCAM1, NKAIN2, TUBA8, PDE1B, NOS1, SLC6A5, PAX6, DSCAML1, FBXL16, LINGO1, SYT3, EPB41L1, PDIA2, ZCCHC18, DPF1, DNASE1L2, TMEM220, LHX3, UNC5B, ISM2, ST6GALNAC2, IRF4,
LTK, METAP1D, ADGRB1, CACNA2D1, IGFBP1, FAM131B, SLC40A1, KANK3, RTN4RL2, HAAO, SCUBE2, CCM2L, PCBP3, OR8B8, ZFHX4, PROM1, CACNB4, PTGER3, DEUP1, RAP1GAP, ANO1, C1QTNF1, COL14A1, FRMD6, TMEM163,
NPHS1, KCTD16, SLC26A4, LKAAEAR1, SCN1B, COL26A1, KALRN, GATM, EML6, KCNH7, CHST8, HMX2, FBLN5, UBE2QL1, FNDC4, PVALB, COL4A1, TTC9B, PGBD5, CHST1, DRC5, MT3, GNAO1, TEDC1, BNC2,
PDE3A, SHISAL2B, WFDC2, C1QL3, CEP290, MUC1, TMPRSS2, TEKT1, GSC, RSPO4, CHRNB2, PLEKHD1, ESR1, ISL2, KCNK3, ADCY5, CLSTN2, CHN2, ZNF703, CHSY3, RFTN1, MEGF11, PRDM13, DISP3, NPAS4,
LFNG, TEX22, ZDHHC11B, PCSK9, LHX4, ALX4, RRAGD, SIGLEC15, TMEM200C, HAND1, WNT9A, DGKK, KLHL29, COL11A2, NRCAM, ZNF467, CRTAC1, SLC47A1, ARHGEF6, RYR1, FBN1, PALM2AKAP2, RTBDN, VWCE, COL19A1,
CHGB, NPR3, INHBB, AMN, TNR, HOXC11, RASGRP2, LDLRAD4, PDE8B, CCNA1, PAQR4, DUSP9, NKD1, ENG, PPM1N, SLC6A4, FGF9, B3GNT7, KIF7, TAMALIN, DLX1, CDC50B, TRPS1, PRLR, ARMH4,
PRDM12, PLXNC1, LRRC32, FOXC1, SLC34A2, CELSR1, NRG2, SLC16A9, HEY2, PNPLA5, POU3F2, OSBPL1A, MRAP2, LRP1B, GSC2, IL7, SHOX2, RGCC, CALY, NRXN2, GASK1A, LBX2, PTPRZ1, RSF1, RUNX2,
MME, PIK3CD, ACKR3, RAP1GAP2, RHBDL3, RGS6, SOX3, SPRN, ATL1, SPON2, FAM110C, MINAR1, BSPRY, CCDC177, ELAPOR1, CTTNBP2, H3C14, NFATC1, SPATA18, NLRP1, CCND2, TMEM233, SIDT1, SKOR2, AKAP6,
SLC17A7, CHRDL2, GBX1, TAFA4, MAP6, CACNG7, BRSK2, SPATC1L, LGI2, COMMD3-BMI1, GALNT9, RALGAPA1, RASSF5, RASAL3, KAZN, AHRR, FSTL1, MAEL, HTRA1, EGLN3, LEF1, HSPA12B, HEY1, PLAG1, SLC24A4,
DLK2, RSPO3, TMEM221, ADCY8, DPYSL4, MSX2, NPAS1, HAS2, COMP, FOXP2

Set: PMC7064337-elife-51373-supp1.xlsx-EZH2 Targets shPHF19-List Of 2084 Genes Marked By EZH2 ChIPseq After PHF19 KD shPHF19 AR
Study: PMC7064337
